Organism: Rattus norvegicus
Source: Rat Genome Database disease ontology annotations
Evidence codes: ISO sequence orthology

Genes annotated directly (1):
- Adam3 (ADAM metallopeptidase domain 3A): ISO PMID:25491297

Disease: conjunctival squamous cell carcinoma
A conjunctival cancer characterized by abnormal growth of dysplastic squamous epithelial cells on the surface of the eye that arises from the conjunctiva that has infiltrated beyond the confines of the epithelial basement membrane.
Identifier: DOID:1748
Synonyms: conjunctival epidermoid carcinoma; invasive squamous cell carcinoma of the conjunctiva; ocular surface squamous neoplasia; squamous cell carcinoma of conjunctiva
Parent terms: is a squamous cell carcinoma; is a conjunctival cancer
